# POP4

Organism: Homo sapiens
Source: Harmonizome dataset Pathway Commons Protein-Protein Interactions
Set type: interacting protein
Association: protein-protein associations from low-throughput or high-throughput protein-protein interaction data
Measurement: association by data aggregation

processing of precursor 4, ribonuclease P/MRP subunit (S. cerevisiae). This gene encodes one of the protein subunits of the small nucleolar ribonucleoprotein complexes: the endoribonuclease for mitochondrial RNA processing complex and the ribonuclease P complex. The encoded protein is localized to the nucleus and associates directly with the RNA component of these complexes. This protein is involved in processing of precursor RNAs. Alternative splicing results in multiple transcript variants. [provided by RefSeq, Mar 2009] (NCBI Entrez Gene Database, 10775)

Genes (611):
DDX1, U2AF2, ANLN, POLRMT, EFTUD2, ABT1, SSBP1, KCNG3, SUCLG2, MAP7D1, RPS12, XRCC6, PRG4, TRRAP, TUBB3, TEX2, KPNA2, ARID4B, CTNND1, DUS3L, DDX18, H1-10, TNR, SNRPC, TARDBP,
PUS7, ZNF354B, RNMT, HOXA10, CKAP4, H4C6, ACACB, LRPPRC, RPS3, SRRT, DENND6B, FAM117B, GPKOW, C4A, NME2, LARS1, SNRNP70, XRN2, PPIP5K2, EIF2S2, KHSRP, SF3B3, DIS3, CHEK1, MAP3K7,
GTF2E1, SEC11C, TRABD2A, H2AZ1, SFPQ, PPP2R3B, MCTP2, PDS5B, DHX58, TRMT6, CTBP1, LUC7L, TNS2, SMC6, CDK5RAP2, SERBP1, HNRNPA3, SMURF2, PRMT1, DHX15, CCAR1, PTBP1, RRP1B, PRRC2A, BYSL,
LIMS1, GPR158, MAP3K1, CCM2L, LONP1, FRMPD4, HNRNPA1, API5, PUF60, ARFGAP1, DNAJC9, HNRNPL, H1-1, POLR3C, LRRC47, LSM3, SRSF7, LUC7L3, BICRA, ASPH, SNRPF, CHCHD1, ZZEF1, HNRNPR, JUN,
SREK1, ATM, PSPC1, EPC1, THUMPD1, FOXC2, SRSF2, PRR11, TJP1, CPSF1, ABCF1, EIF3L, HNRNPU, EMG1, HDLBP, SYNCRIP, HKDC1, FZR1, TIAL1, EIF4H, THRAP3, EIF3D, SERPINH1, POLR2E, SNRNP200,
MARCKS, FASTKD1, TDG, NRF1, RPS25, ELFN1, ESF1, ZNF740, LRRC59, SDHA, IGF2BP1, HIRA, FERMT3, HCFC2, USP10, RPP25, SMYD4, MAP4, HNRNPA0, RIMS2, PGD, DIP2B, MRTFA, HADHB, DENND3,
MUC3A, DDX42, ABRA, ATIC, PRPF19, SNRPD1, CENPV, MYO1D, GTPBP1, BRD10, MAP1A, RPL26L1, TPP1, RPS18, DUSP15, ST6GALNAC6, RPS4X, TAF2, CDC42EP1, PRP4K, MUC5AC, RPS8, MCF2L2, RPL8, SRSF4,
DIRAS2, HSPB1, HSPA9, RFC1, LSM7, PCBP1, MRPS12, ARG1, DDX5, NOMO2, FN1, GTF2I, GTF3C4, ALPK3, SETX, NELFB, RBM10, EHHADH, UBA52, KMT2A, ZC3H4, NCOR2, KIF20B, SUCLG1, TFB2M,
RTCA, USP39, SGO2, PRKAR1B, HMGB2, TPH1, UBTF, NSUN2, PKM, BRWD1, CDV3, HNRNPA2B1, RPS15A, NUDT21, MYO18A, PLOD2, NPTX2, SPATA31H1, GRB7, DNAJB12, SRSF5, MARS1, FASTKD2, PEG10, NOP56,
EML4, TSN, DHX16, INSM1, CDC26, SNX19, DBR1, RBMX, RBFA, SHE, MRM1, RPS7, MCM4, KANK2, POLR3A, SMARCA5, MOGS, ATP5F1C, EIF3F, RPL35, MATN4, DHX38, RPS14, GFPT1, RPS16,
TMPRSS11A, CYBA, ATP6V1D, PUS1, GEMIN5, GRWD1, RPRD2, ELAVL1, FHOD1, MAGEB10, FBL, PABPN1, NPC1L1, HSPA8, FANCM, ABCB1, CAVIN3, SMTN, EIF4B, TMEM131L, SYNE1, POLR1C, AHNAK, ASCC3, PLA2G4A,
ZNF541, HNF4A, RPS2, SIPA1L3, KIF12, MRGBP, RPL31, CNOT4, RPS13, ZFHX3, CLSTN1, PHF20, EIF2S3, LSM14A, BCLAF1, CPSF7, DPM1, ETV3, POP1, ABCA1, PEG3, SNRPA1, RPS10, EIF3A, DAZAP1,
BAHCC1, CNTN5, YAF2, POP5, FLNA, TNFRSF18, EPRS1, LOX, ASF1A, RPS27L, EWSR1, PDHA2, CBFB, HEXIM1, EXOSC1, UBA1, TENM2, ILF2, DDX51, ILF3, XKRX, SNRPD2, UBC, NRDC, HNRNPM,
MATR3, RTRAF, QARS, RAD50, PHF6, RARS1, RRM1, DDX21, GUF1, LSM1, NAV3, KIAA0319, NUP98, IMP3, FRMD6, H1-5, DDX6, PECR, ZBTB40, CSDE1, TUFM, LSM2, USP48, PIP4K2A, ACACA,
POLG, RBFOX2, PFDN2, RPS26, NOP9, ARID5B, HNRNPDL, ZBTB18, AP4B1, OPHN1, PPA2, SRSF3, BPTF, XYLT1, PITX2, IGF2BP3, MCM3, NUCLEOLIN, NXF1, LUC7L2, SND1, HNRNPAB, DACT1, U2AF1, SMU1,
RPL26, EEF1E1, TRAP1, TJP2, HNRNPK, RPS23, ZNF106, CHAF1B, PSMC1, NMT1, EIF3B, FOSL2, LGALS7B, KLF10, ALYREF, RBM42, NPR1, PALD1, LBX2, BUB1, RFX7, TSLIG3A, DRG1, IL1B, UQCRFS1,
PRKDC, RAB11FIP5, SRSF1, TUBB, RPN1, LSM6, AIMP1, PRPF31, NCOR1, SLIRP, ERP44, SRSF11, PRKCI, TXN, NAIP, ZC3H15, FUS, RPL22, CSF1, CSMD2, PML, QPCTL, GSK3B, MFHAS1, OBSCN,
SART1, RBM39, DDX24, NFIL3, RPS6, TAF15, DYNLRB1, NARS1, HNRNPLL, AGPAT1, RBM14, DDX17, TRMT112, CDC5L, CALD1, SRSF6, RPS28, LRP1B, H2BC14, HK1, AIFM2, HOXB5, MAP3K5, RPS24, ATP5PO,
SHANK2, RUNX2, AIMP2, USP36, WDFY3, PSMA3, CYP2U1, MED12L, KARS1, RPS9, TFPI, FAF2, CROCC, ITGAL, FXR1, PRPF8, KALRN, SRP9, SRSF9, RPL23, NONO, TUBB6, MRPL14, TOX4, XRCC5,
ADNP, DARS1, RALGAPA1, RPS3A, DNAH8, OTUD4, CFL1, CNP, WIPF1, H3-3A, GTF2B, ERBIN, HNRNPC, IL16, SDF4, RPL38, NOC4L, MIDEAS, ADAMTS20, HARS2, DDX54, PREX2, MYBBP1A, CTR9, RPL3,
G3BP2, TMEM214, DDX3X, NARS2, AJAP1, CIRBP, SH3RF1, LCN12, TOP1, AHNAK2, HNRNPD, SLC25A10, RPP14, DDX39B, ZNF703, UHRF1, SF3B5, LGALS1, MAP4K4, EP400, PBXIP1, MAST4, MAGI1, CEP55, RTCB,
PLK1, SACS, ZC3H7B, POLR2C, MTRF1, RUVBL1, CPSF2, CPSF6, RBM12, TRIM25, SAMD9L, TRMT61A, DNAH1, DHX9, EXOSC6, PSMD2, G3BP1, SNRPD3, NAA38, LUZP1, SQOR, CFAP91, SPATS2L, RPS21, CAPRIN1,
TNPO1, EIF2S1, RPP30, IK, CNOT11, IMMT, CLEC11A, TRIM28, PCBP2, SRP14, PADI2, H2AC4, PES1, MAX, ADD3, RXRB, RPL23A, ABCA9, ZNF586, DYNC1LI1, MIB1, MYC, TAF1, HSD17B4, SF3B2,
ZC3H18, SBNO2, GABRR1, SF3B1, RPP38, TUBA4A, ACTC1, EIF3C, SUB1, CACNA1G, TIA1, DDX47, PLEKHH1, PDLIM4, IARS1, HARS1, CALCOCO2, RUNX1, RPS11, EIF3E, FUBP1, TRPM1, IGF2BP2, FZD10, AGK,
RAG1, METTL1, ETV6, STRAP, UBAP2L, MTDH, MCM5, TARS2, TBL2, CEP170, TRAK1

Link: http://www.ncbi.nlm.nih.gov/gene/10775
